Organism: Homo sapiens
Source: Rat Genome Database disease ontology annotations
Evidence codes: EXP inferred from experiment; IAGP association of genotype and phenotype

Genes annotated directly (1):
- INSR (insulin receptor): EXP from CTD; IAGP from OMIM; IAGP from ClinVar PMID:2170418; 3 more

Disease: familial hyperinsulinemic hypoglycemia 5
A hyperinsulinemic hypoglycemia characterized by autosomal dominant inheritance of postprandial hypoglycemia, fasting hyperinsulinemia, and an elevated serum insulin-to-C peptide ratio that has material basis in mutation in the INSR gene on chromosome 19p13.
Identifier: DOID:0070220
Synonyms: HHF5; hyperinsulinemic hypoglycemia due to INSR deficiency; hyperinsulinemic hypoglycemia due to insulin receptor deficiency; hyperinsulinism due to INSR deficiency
Parent terms: is a autosomal dominant disease; is a hyperinsulinemic hypoglycemia
